GO term: negative regulation of translational frameshifting
Species: Xenopus tropicalis
Database: Gene Ontology annotations
Description: Any process that stops, prevents or reduces the frequency, rate or extent of translational frameshifting.
Identifier: GO:2001125
Parent terms: is a negative regulation of translational elongation; is a regulation of translational frameshifting
Regulates: negatively regulates translational frameshifting
Aspect: biological process
Evidence codes: IBA biological aspect of ancestor; ISS sequence or structural similarity

Genes annotated directly (2):
- rack1 (receptor for activated C kinase 1): involved in, IBA
- shfl (shiftless antiviral inhibitor of ribosomal frameshifting): acts upstream of or within, ISS
